# increased fasted circulating glucose level

Organism: Mus musculus (genes given as human orthologs)
Source: Harmonizome dataset MPO Gene-Phenotype Associations
Set type: phenotype
Association: gene-phenotype associations from phenotyping studies of knockout mice
Measurement: association by various assays depending on phenotype

increase in the amount of glucose in the blood at some defined time point after eating compared to controls (Mammalian Phenotype Ontology, MP_0013279)

Genes (15):
DNAJC5G ATN1 NCOA5 P2RX6 RNF183 ADORA2B SLC25A4 NAGK TBKBP1 MACROD2 CINP BBS5 CD33 F10 NRCAM

Link: http://www.informatics.jax.org/searches/Phat.cgi?id=MP:0013279
